# Osteochondrosis

Organism: Homo sapiens
Source: Harmonizome dataset DISEASES Text-mining Gene-Disease Association Evidence Scores 2025
Set type: disease
Association: gene-disease associations from automated text-mining of biomedical literature
Measurement: association by text-mining

An ischemic bone disease that results_in necrosis followed by regrowth in children and teens located_in bone. (Human Disease Ontology, DOID_8125)

Genes (162):
COL2A1, ACAN, COL9A3, CCDC90B, COL9A2, COL9A1, SOX9, CLCN2, IGF1, GALNS, MMP13, BMP2, CRP, COMP, RUNX2, BGLAP, WBP11, IHH, PTH, COL24A1, LCORL, SLC26A2, TNFSF11, COL10A1, MATN3,
MTHFR, TRPS1, SEMA3D, IL1B, MMP3, ARSK, IL6, PRG4, ADAMTS5, F2, COL1A1, COL1A2, TNFRSF11B, CILP, NAA60, TRAPPC2, TBC1D9, LYG2, XIRP2, COL11A2, PTH1R, ACP5, TNF, GALNT13, TGFB1,
FAF1, SOX5, MECR, COL11A1, LEP, F5, PAX1, NCDN, PTHLH, PTH2R, ARSB, INS, CFAP20, FAM184B, DMRT3, AOAH, GGN, LLPH, TBC1D22A, MATN1, SERPINC1, EXT1, FBXO25, SOST, ANKRD42,
MT3, TBX5, BCAP29, ALB, KRT25, ADAMTS3, SLC35D1, COL5A1, ADAMTS4, COL5A2, DKK1, SMR3A, FGF5, CTSK, FGF18, BNC2, UFSP2, TMSB4X, FGF6, FGF4, BGN, FGF3, FGF22, FGF16, FGF20,
FGF17, FGF9, LRCH1, LBX1, FGF8, SPP1, FGF10, GH1, FGF2, VWC2, IL1A, NOS3, ENG, GDF5, CHAC2, THY1, IL1RN, TGFB3, FGF7, HP, FBN2, CCDC91, CTNNB1, LUM, UGDH,
FGFR3, FRZB, TRAFD1, HIF1A, GOLGA5, CLCA4, GABRB3, SOX6, GLB1, RAB30, CADPS2, MMP1, MMP16, DLEU7, TAC1, DCN, IBSP, FKBP10, CKMT2, ASPN, FGF23, CKM, KCNA10, TLK2, GABRA1,
GH2, MGP, ZC3H11B, APOF, COL3A1, CKMT1B, CKB, PPP1R36, COL27A1, ELN, SECTM1, SP7
